Phenotype: spiral modiolar artery stenosis
Species: Mus musculus
Database: Mouse Genome Informatics, Mammalian Phenotype annotations of single-gene genotypes
Description: abnormal narrowing or constriction of the artery which parallels the spiral ganglion in the root of the spiral lamina of the modiolus and serves the ganglion and the cochlear duct and its contents
Identifier: MP:0004630
Parent terms: is a abnormal spiral modiolar artery morphology; is a artery stenosis

Genes whose perturbation gives this phenotype (1):
- Apoe (apolipoprotein E): Apoe<tm1Unc>/Apoe<tm1Unc> PMID:16051453
